GO term: melanosome assembly
Species: Bos taurus
Database: Gene Ontology annotations
Description: The aggregation, arrangement and bonding together of a set of components to form a melanosome, a tissue-specific, membrane-bounded cytoplasmic organelle within which melanin pigments are synthesized and stored.
Identifier: GO:1903232
Synonyms: melanosome formation
Parent terms: is a melanosome organization; is a organelle assembly
Aspect: biological process
Evidence codes: IBA biological aspect of ancestor; IEA electronic annotation

Genes annotated directly (3):
- RAB38 (RAB38, member RAS oncogene family): involved in, IEA
- HPS4 (HPS4 biogenesis of lysosomal organelles complex 3 subunit 2): involved in, IEA
- HPS1 (HPS1 biogenesis of lysosomal organelles complex 3 subunit 1): involved in, IBA
